# glucarate dehydratase activity

Organism: Aspergillus nidulans FGSC A4
Source: Gene Ontology annotations
Aspect: molecular function
Evidence codes: IBA biological aspect of ancestor; IEA electronic annotation

Catalysis of the reaction: D-glucarate = 5-dehydro-4-deoxy-D-glucarate + H2O.

Genes annotated directly (1):
- ANIA_00613 (glucarate dehydratase family protein): enables, IBA; IEA

Identifier: GO:0008872
Parent terms: is a hydro-lyase activity
